hyaluronan catabolic process
Caenorhabditis elegans, Gene Ontology annotations

The chemical reactions and pathways resulting in the breakdown of hyaluronan, the naturally occurring anionic form of hyaluronic acid. Hyaluronan is a type of non-sulfated glycosaminoglycan composed of the repeating disaccharide unit beta(1,4)-D-glucuronic acid-beta(1,3)-N-acetyl-D-glucosamine.

Identifier: GO:0030214
Synonyms: hyaluronan breakdown; hyaluronan catabolism; hyaluronan degradation
Parent terms: is a glycosaminoglycan catabolic process; is a hyaluronan metabolic process
Aspect: biological process
Evidence codes: IBA biological aspect of ancestor

Genes annotated directly (1):
- chhy-1 (Chondroitin hydrolase): involved in, IBA
